IRX2 (Homo sapiens): relations recorded in MSigDB transcription factor motif sets

IRX2 has its expression controlled by ALX1; EGR1; EGR2; EGR3; MAX; MYC; PAX4; POU2F1; POU3F1; SMAD1; TCF3; TRAF4; VSX1.